Gene set: hba2
Organism: Homo sapiens
Source: Harmonizome dataset GeneRIF Biological Term Annotations
Set type: biological term
Association: gene-biological term associations from literature-supported statements describing functions of genes
Measurement: association by literature curation
hemoglobin, alpha 2. The human alpha globin gene cluster located on chromosome 16 spans about 30 kb and includes seven loci: 5'- zeta - pseudozeta - mu - pseudoalpha-1 - alpha-2 - alpha-1 - theta - 3'. The alpha-2 (HBA2) and alpha-1 (HBA1) coding sequences are identical. These genes differ slightly over the 5' untranslated regions and the introns, but they differ significantly over the 3' untranslated regions. Two alpha chains plus two beta chains constitute HbA, which in normal adult life comprises about 97% of the total hemoglobin; alpha chains combine with delta chains to constitute HbA-2, which with HbF (fetal hemoglobin) makes up the remaining 3% of adult hemoglobin. Alpha thalassemias result from deletions of each of the alpha genes as well as deletions of both HBA2 and HBA1; some nondeletion alpha thalassemias have also been reported. [provided by RefSeq, Jul 2008] (NCBI Entrez Gene Database, 3040)

Genes (7):
- KLF1 (KLF transcription factor 1)
- HBB (hemoglobin subunit beta)
- HBA2 (hemoglobin subunit alpha 2)
- HBD (hemoglobin subunit delta)
- BCL11A (BCL11 transcription factor A)
- HBA1 (hemoglobin subunit alpha 1)
- HBG1 (hemoglobin subunit gamma 1)
